SNORD12B (Homo sapiens): relations recorded in curated interaction databases

SNORD12B interacts with RNA28S5 (IntAct) [PMID 27184079]; TRIM25 (BioGRID) [PMID 29117863].